Organism: Mus musculus
Source: Enrichr library MGI Mammalian Phenotype 2017
Set type: genes associated with a phenotype

Genes (12):
Por Ep300 Erbb2 Erbb4 Gjc1 Hand2 Has2 Htr2b Nkx2-5 Nr2f2 Tek Xbp1

Set: MP:0000296 absent trabeculae carneae
